Curated Gene Ontology annotations of one organism
Evidence codes: IDA direct assay

(-)-endo-fenchol synthase activity (molecular function, GO:0050437)
- FENS ((-)-endo-fenchol synthase, chloroplastic): enables, IDA PMID:24943828

beta-elemene synthase activity (molecular function, GO:0102889)
- GEAS (Germacrene A synthase): enables, IDA PMID:24943828

germacrene-A synthase activity (molecular function, GO:0034005)
- GEAS: enables, IDA PMID:24943828

lyase activity (molecular function, GO:0016829)
- PINS (Alpha pinene synthase, chloroplastic): enables, IDA PMID:24943828
- GEAS: enables, IDA PMID:24943828
- FENS: enables, IDA PMID:24943828

pinene synthase activity (molecular function, GO:0050550)
- PINS: enables, IDA PMID:24943828
- FENS: enables, IDA PMID:24943828

terpene synthase activity (molecular function, GO:0010333)
- PINS: enables, IDA PMID:24943828
- GEAS: enables, IDA PMID:24943828
- FENS: enables, IDA PMID:24943828

alpha-pinene biosynthetic process (biological process, GO:0046248)
- PINS: involved in, IDA PMID:24943828
- FENS: involved in, IDA PMID:24943828

green leaf volatile biosynthetic process (biological process, GO:0010597)
- PINS: involved in, IDA PMID:24943828
- GEAS: involved in, IDA PMID:24943828
- FENS: involved in, IDA PMID:24943828

limonene biosynthetic process (biological process, GO:0046250)
- FENS: involved in, IDA PMID:24943828

monoterpenoid biosynthetic process (biological process, GO:0016099)
- PINS: involved in, IDA PMID:24943828
- FENS: involved in, IDA PMID:24943828

sesquiterpene biosynthetic process (biological process, GO:0051762)
- GEAS: involved in, IDA PMID:24943828

Organism: Lavandula viridis
